Holt-Oram syndrome
Rattus norvegicus, Alliance of Genome Resources disease annotations

A syndrome characterized by congenital anomalies located in heart and located in upper limb.

Identifier: DOID:0060468
Synonyms: atriodigital dysplasia; Atrio-Digital Syndrome; Cardiac-Limb Syndrome; Cervico-Oculo-Acoustic Syndrome; CervicoOculoAcoustic Syndrome; Heart-hand syndrome
Parent terms: is a autosomal dominant disease; is a congenital heart disease; is a atrial heart septal defect; is a syndrome; is a Congenital Upper Extremity Deformities; is a Multiple Abnormalities; is a Lower Extremity Deformities, Congenital
Evidence codes: IEA electronic annotation

Associated genes (2):
- Sall4 (spalt-like transcription factor 4): implicated via orthology, IEA based on SALL4 (Hsa)
- Tbx5 (T-box transcription factor 5): implicated via orthology, IEA based on TBX5 (Hsa), Tbx5 (Mmu), tbx5a (Dre)
